Transcription factor: ZNF335 (zinc finger protein 335)
Species: Homo sapiens
Database: ChEA3 tissue library, innate immunity
Content: genes co-expressed with the factor in samples of this tissue

Co-expressed genes (300):
NDOR1, MED15, REXO1, FBRS, NPLOC4, ZNF513, SYVN1, DHX34, TMEM214, HGS, ARAF, MAP2K7, DOT1L, PPRC1, TJAP1, TEPSIN, DNAJB12, BCL7B, STK10, CAPN15, CRTC2, FIZ1, SUPT6H, SH3BP2, SMPD4,
CTDP1, E2F4, NAA60, GAK, PSD4, CHRAC1, RHOT2, HSF1, GMIP, RTEL1-TNFRSF6B, ARHGEF2, FBXL12, YY1AP1, MAFK, ZNF787, PLEKHM1P1, PPP2R2D, ARHGEF1, CWC25, PPP1R12C, CLASRP, ZNF526, EFHD2, ADRM1, FOSL1,
ZNF646, NXF1, AGAP6, AKIRIN2, USP36, PNKP, DNAH1, ZBTB7A, KXD1, EME2, BICRA, UBALD1, TRAF3, BRPF1, EWSR1, GPSM3, ZNF598, UBE2I, OPA3, SCAF4, RUNX1, RAD23A, PLEKHM1, SLC43A3, CA5BP1,
R3HDM4, RASAL3, FERMT3, ASB6, PTCD1, LY6G5B, TGFB1, KAT5, SAMD4B, ZNF628, LRCH4, RP11-486B10.4, C1orf159, PTBP1, SRF, MT-CO2, MAU2, PRR14, ZNF668, FHIP1B, EML3, NR1H2, JARID2, NFKBIB, ERVK3-1,
TIMP1, PUS1, AC141586.5, AUP1, SP2, SERPINB8, STXBP2, JUNB, ARHGDIA, NACC1, PRKCD, TMEM259, GSK3A, CACTIN, SLC9A8, DESI1, PNP, IKBKG, ATXN7L2, PLK3, SIRT6, DCAF15, RP11-274B21.4, SPATA2, CLN3,
GPN2, TRMT44, SRRT, HMGXB3, CCNK, DEPDC5, IRAK1, ZNF384, SIK3, UBALD2, MLLT6, FKRP, GORASP1, RPS6KB2, FMNL1, CLK2, SEC16A, ZNF865, BIN3, APBA3, RRN3P2, HIVEP3, POLR2J4, FMNL3, PIM3,
ELL, PRR13, SMG9, PMM2, PAM16, PCNX3, UBAP1, MAP3K11, SF3B4, KMT2B, WASH2P, NFATC1, RP11-274B21.3, RILPL2, RP11-419C5.2, ZNF746, GMEB2, TAF1C, PPP1R35, RNPS1, RASSF5, CCDC59, RPL27, RELT, DUS1L,
PPP1R10, VPS37C, SPNS1, ADGRE2, CRLF1, DPM2, RFX1, MBD6, MEPCE, ATG4D, TFE3, EMD, PRCC, MAN2C1, RBM48, AAR2, PPAN-P2RY11, ISG20L2, OR7E38P, CES2, AGAP5, SIRT7, CSNK2B, PPP6R1, GMPPA,
LMF2, FBRSL1, AP5Z1, KCND1, NUP188, BCL6, ZXDC, PPIF, SF3A2, YRDC, CLK3, LAT2, GGA3, ZC3H3, NADSYN1, CARD19, RANBP3, OTUD5, TBKBP1, RAB1B, VASP, ITFG2, PLEKHM2, ITGA5, SPI1,
RPRD1B, SPDYE6, HDAC10, DOHH, ANAPC2, PNPLA2, PTK2B, YBX3, MSRA, WBP2, IL6R, JMJD8, FGFRL1, ATG2A, LTBR, PRR22, SURF4, RPL28, CHERP, METTL22, CLDN15, S100A11, LPXN, MED26, THOC6,
VMA12, LRP5L, DDA1, NOC4L, SZRD1, VAV1, TMC8, DNAJC4, DAP, PIP4P1, ABCD1, STX3, GS1-124K5.12, BAG6, SHARPIN, MAFG, PHRF1, CC2D1B, DAZAP1, GLI4, CEBPB, ZDHHC5, ZNF414, GGA1, FAM229A,
CHKB, PMS2P3, MAF1, IKBKE, DAZAP2, MMP24OS, ANKLE2, ZNF707, DNM2, RHBDF2, PARVG, AC004980.7, RNASE10, E4F1, MAP2K3, ATXN2L, ZBTB40, STX5, TRMT6, DEDD2, C19orf47, FOXP4, MBD1, ATP13A1, GET3
